GO term: G protein-coupled receptor signaling pathway involved in heart process
Species: Bos taurus
Database: Gene Ontology annotations
Description: An G protein-coupled receptor signaling pathway which contributes to a circulatory system process carried out by the heart.
Identifier: GO:0086103
Synonyms: G-protein coupled receptor signaling pathway involved in heart process; G-protein coupled receptor signalling pathway involved in heart process; GPCR signaling pathway involved in cardiac process; GPCR signaling pathway involved in heart process
Parent terms: is a G protein-coupled receptor signaling pathway; part of heart process
Aspect: biological process
Evidence codes: IEA electronic annotation

Genes annotated directly (1):
- RAMP3 (receptor activity modifying protein 3): involved in, IEA
